Disease: bronchus carcinoma
Species: Xenopus laevis
Database: Alliance of Genome Resources disease annotations
Description: A bronchus cancer that has material basis in epithelial cells.
Identifier: DOID:3904
Synonyms: BC - bronchogenic carcinoma; Bronchial Carcinoma; bronchial carcinomas; Bronchogenic Carcinoma; bronchogenic carcinomas
Parent terms: is a bronchus cancer; is a carcinoma
Child terms with annotated genes: lung non-small cell carcinoma (528); lung small cell carcinoma (61)
Further genes annotated only to more specific terms: 543
Evidence codes: IEA electronic annotation

Associated genes (3):
- gstp1.L (glutathione S-transferase pi 1 L homeolog): marker via orthology, IEA based on GSTP1 (Hsa)
- il10.L (interleukin 10 L homeolog): marker via orthology, IEA based on IL10 (Hsa)
- il10.S (interleukin 10 S homeolog): marker via orthology, IEA based on IL10 (Hsa)
